Organism: Homo sapiens
Source: GTRD 20.06 (part 2 of 3)
Method: at least one ChIP-seq meta-cluster of the factor in the promoter, -1000 to +100 bp from the transcription start site

Bound genes, continued:
COPB2 KCNH4 AL592402.1 ENSG00000241434 APTX HINT1 EVA1A-AS FEZ2 PLCE1-AS2 DTNA-AS1 ENSG00000274549 ARPP19 ENSG00000255268 ENSG00000254187 PHF20L1 RPL30P3 NNT RPL3P8 ENSG00000251802 ENSG00000236199 AC073864.1 AVPI1 DNAJC1 LOC101927141 UFL1
RAB31 ENSG00000224632 NTAN1 MICALL1 ABCB8 ENSG00000245526 PRDM5 ENSG00000240579 MT-ND2 FRMD4A TRAJ60 MTRF1L AC009166.1 AC103987.2 MAP2K5 ENSG00000251301 AC117569.1 H3P9 ENSG00000237140 RPL21P116 ENSG00000227224 STAG1 ENSG00000283669 AL596188.1 ENSG00000283582
FRMD5 BOD1L1 LGALS3 TCF19 LINC00871 AC243312.1 ENSG00000225066 VN1R83P PDLIM2 FLJ40288 ENSG00000185041 C12orf56 ENSG00000212163 EXOSC8 MTND4P21 SPPL2A SPATA19 HENMT1 MIR5091 LINC01153 ENSG00000248105 ENSG00000235901 SPDL1 RNU7-2P APOA5
ZDHHC7 AF241725.1 RPL10AP6 LOC101927018 HDAC9 SRPK1 AP001011.1 ENSG00000276530 RNU6-1120P LOC105371079 AFP AC093639.1 SLC39A11 COPS7B PPP6R3 STK24 RNU6-148P ENSG00000254467 ENSG00000236017 STXBP5-AS1 ENSG00000279684 WDR41 ERCC8 TMCC3 AL592164.1
TTC6 PCNX2 PDP1 RPL17P19 NLRP4 ATP6V1G3 ZNG1A PBX3 ENSG00000251334 ENSG00000270533 PRPSAP1 RNF13 CYSTM1 TFAP2A STK33 SNX31 ZNF48 AC092953.2 ZNF419 MIR4465 ENSG00000279199 DIXDC1 ZSCAN2 ITGBL1 OR52J2P
ARMC5 WSCD2 KRT25 LINC02932 ENSG00000255983 ENSG00000281620 KRT18P53 ZNF99 ILRUN LOC105372747 IFNB1 TPK1 ZNF589 ENSG00000234964 AC092059.1 ENSG00000250017 CLNK G3BP1P1 METTL23 AC005154.3 HECTD1 ANKRD6 TGFB2-OT1 OR10D1P ABCB10
ZNF619 PRR5L GCK FAM174A CHD9NB LMNB1 AC008871.1 AC073987.1 EEF1A1P22 ENSG00000279483 SALL4 PPP1R26 ENSG00000231150 CYBRD1 AC007100.1 DNAJA1P2 ENSG00000273674 LINC01920 AC025465.4 CCNDBP1 PGA3 AP005137.2 AC023200.1 AC004241.4 ZNF2
SNHG12 DNAH5-AS1 MIR2113HG ENSG00000257345 STX16 PBX1-AS1 AC108463.3 DBX1 LINC00958 VCPKMT RNF126 CRCP PPHLN1 ENSG00000216621 ZSCAN21 LOC105378073 DNAJC12 ARHGAP42P3 ENSG00000280311 COMMD8 AP000431.2 ENSG00000224885 TM4SF1 ENSG00000233473 SNORD17
SINHCAF PKLR EFCAB8 TRAV32 LOC105371296 SUPT6H CLK1 ENSG00000248170 MT-TF CD109 TEN1 ANK1 ZNF219 ERO1B LOC101928565 AC093689.1 PIEZO2 AC239803.1 SMIM15P2 KCNE2 MLANA AC005884.2 PTP4A1 AC112907.1 RNU6ATAC27P
ATP2B1 VPS54 VMP1 ST3GAL2 LOC100131465 ENSG00000258657 ENSG00000201078 AL021026.1 RNU4-48P LINC02115 SSU72P6 NAA20 ZCCHC8 SMYD3 GRID2 SMARCB1 TTLL1 JADE3 VNN1 ENSG00000206832 TBX3 RASA2 CYP1B1-AS1 CEP192 ENSG00000244676
IGHV3-38 MTCYBP45 DIP2B PPIAP63 AL359237.1 LOC124900353 EOMES MTATP6P30 GPC5 ENSG00000114374 C17orf100 TRIM21 AC243773.2 CTDSP2 H3C12 ENSG00000186223 RWDD3-DT PRAMEF4 TNRC6B TTC7B OR5B19P DNAJC7 LINC00706 AC024909.1 AL117341.1
AC004656.1 BMERB1 PLCE1 TACC1 LOC107984948 PSEN1 ENSG00000267402 ATF3 AC114812.2 PRKCZ LOC124900239 PMF1-BGLAP LINC01687 LINC02167 ENSG00000258477 OR10AA1P NCR3LG1 CDC23 TRIM53CP ENSG00000258557 TLL1 AC010967.2 ENSG00000213178 TUBB8P2 HNRNPA1P64
ENSG00000231795 ENSG00000250546 PUS3 RFWD3 OVAAL AL031670.1 MST1L SDHAP2 ECE1 SNX29P2 ENSG00000128692 STAP2 ENSG00000224136 PDE3A ENSG00000248854 ZNF148 ENSG00000261303 USPL1 EMC2 OOEP HMGCL AC006116.5 TTC17 TMEM248P1 AC023442.3
ANKHD1 CYP2G1P ENSG00000226843 RPL9 LRPPRC RN7SKP235 NAV3 MARS1 MRPL13 MKKS AC010183.1 OR51E2 TMEM72 ENSG00000231300 OTOGL LOC105369187 DENND5B HTR3E HINT3 KANSL1L LOC124900497 LRRFIP2P1 ENSG00000206549 LINC01192 ENSG00000283356
ELAC2 LINC00540 ENSG00000241993 JHY INTU KRTAP1-3 CFB BBIP1 FAM178B RN7SL144P PRMT9 RPS4Y1 PRR19 ENSG00000214659 NAP1L4P3 ENSG00000280078 ATL2 OR4K3 EIF4G1 ZNF506 MIR548F4 RPL34 OSTC TAF4B ENSG00000256176
UGT1A6 SEMA3E ACOXL BRD7P1 ENSG00000260420 MTHFD2 AC087289.1 GSKIP ADAT1 MAP4K4 AC004875.1 GTSF1 AC090138.1 AC096745.2 TRAJ16 LILRB4 NOL4L CGN GINS4 LINC00504 SDHA PAK5 MYH10 SST AC091962.1
CAPNS1P1 CACNB4 KRTAP10-8 MIR3122 UBAP1L AC106738.1 ENSG00000279544 AGBL5 WIPF1 AC068135.2 ENSG00000182621 CFAP61 LINC02257 ABCA4 SYBU PGAP6 NSA2 DPF3 AP005242.1 TBR1 RN7SL418P ENSG00000271612 TSPOAP1 RAC1 ENSG00000280734
APOBEC3B-AS1 TMEM237 RN7SL738P STAG3 CLDN14 TIAM2 LOC124900324 GAS1RR TAF6 HECW1-IT1 KATNIP HHATL-AS1 ANKH LOC388282 NUPR1 TMEM270 SHH LOC124900257 COPS3P1 RAB11FIP3 LOC101928557 LOC124900432 ENSG00000258080 HNRNPKP2 ENSG00000235619
AC079896.1 LINC00458 ENSG00000235813 ENSG00000228098 LOC100131011 ENSG00000184523 BX640515.1 RFC1 MDM4 ENSG00000230372 AC090510.3 RPS15AP39 RNF44 UTP4 ENSG00000261666 SPATA7 ENSG00000227011 SCARNA14 BMP4 ENSG00000266304 H2AC9P ENSG00000256591 SULT6B1 LOC100422640 CYREN
ITGA3 AL136298.1 RALGAPA1 GRAMD1A ADAM9 XPNPEP1 SERPINE3 RPS15AP3 ENSG00000260661 RYR3 PRKCQ-AS1 DNAH9 MYSM1 ENSG00000259844 ENSG00000226973 ZNF407 ZNHIT3 LDB2 WHAMM SNORD3H ARID1B XAGE5 C19orf44 AC134312.6 MT-CYB
HSFY1P1 ZFP64 AC087362.1 POC1A GRM8-AS1 ENSG00000214347 CRNKL1 SLC18A1 ENSG00000233639 ENSG00000234877 HYDIN CD200R1L SYT9 NRDC MYOM2 CACNB1 DENND3 KIF14 ENSG00000255294 AC079352.1 IMPG2 UQCRB KRT40 MC5R RTRAF
CAMK4 PCDH12 MAN2B2 LINC00943 ENSG00000269471 RPP25L ANKRD54 AP003117.1 ZNF429 HTR2A DDX19A-DT PSG5 AC117465.1 TUBB4B PIWIL1 KIAA1614 PARP15 MYPN LINC02577 STARD13-AS RN7SKP284 ENSG00000132204 TG RNU6-546P HBE1
SP110 HNRNPA3 ENSG00000227262 ENSG00000253379 MLLT10P2 AL591222.1 CHMP3 PSMA2 RNU6-754P PSD3 AC007383.3 ENSG00000238225 ENSG00000123009 AJ009632.2 AC024933.1 POMT1 TMUB2 ENSG00000229152 TRAJ39 ENSG00000229156 FLVCR2 LINC02055 DGKI LINC00967 PALMD
LOC392196 RNU6-875P SNORD114-31 ZFAND6 SMG1P7 TRIM66 PHF19 ALG1L2 CAND1 CCDC158 PABIR2 PFKFB3 EP300 ENSG00000215483 EN1 LINC02410 LINC01425 IL1RAPL1 ENSG00000237423 UBE2V1P12 KMT5B ARHGEF19-AS1 ARID4A ENSG00000283511 FAM13C
USP44 ENSG00000279030 PITRM1 VTN AC009974.1 TENM4 RNU6-1122P MT-ND6 LOC105375623 DXO MTND2P18 GABRR3 STIM1 AP3B2 PDLIM1 SF1 PEX5L SRP14P4 LOC124900419 ENSG00000262708 LINC02453 PAPSS1 EPM2A UGT2B10 ENSG00000233695
LOC101060164 TOMM70 AC016722.1 BNIP3P32 AC018616.1 GREB1L AC027804.1 AL355095.1 AC114763.2 RNU6-223P KRT8P33 AC104232.2 FXN ENSG00000255291 R3HDM1 AC009495.2 CAVIN2 ST18-AS3 LOC100859919 ENSG00000223803 AC025566.1 AL031733.2 ENSG00000277757 AC107958.3 AC006566.1
RN7SL313P ZNF678 ENSG00000234716 LHX9 ENSG00000227078 ENSG00000278909 ENSG00000257951 LOC100420386 SNORA44 IL4R ENSG00000213160 ENSG00000213981 ENSG00000256646 DGKH ENSG00000228430 ENSG00000269842 PHKB EIF3D THAP3 ENSG00000235994 ENSG00000239265 MFAP5 ENSG00000215165 JAZF1 ENSG00000172912
PGAM1P5 MIR216A SLC19A3 GPI KRABD5 RPS4X MIR4719 CRYGC AICDA LMTK2 TRMT9B LINC02241 UBL3 RNA5SP356 MRPL11 FAXDC2 THBS1 DHRS7 STRADA AC008885.2 RUFY1 AC024587.2 MIR519A1 COL4A3 LRIF1
POLR3E CLN8 NDC80 ENSG00000215478 CD5L DENND5A ENSG00000259560 CMTM6 CPEB3 SUGCT-AS1 AC122129.2 ANKS1B CYP8B1 ENSG00000224760 AC009119.2 POGLUT3 LOC124902827 OSBPL10-AS1 CCDC191 ENSG00000232489 GSDME PDE4DIPP6 ENSG00000242741 RN7SL714P ENSG00000213440
C2CD4D HSPB3 RPL31P46 ENSG00000231310 COLGALT1 TRAPPC9 ENSG00000249049 RPL21P114 ENSG00000223869 RPL22 ENSG00000237363 RNU6-586P MIR4666A ATP5MG SYT16 IFRD1 SAP30BP RNASEH2B EPB41L5 KYAT1 PCBP1-AS1 ENSG00000223353 TRIM43 LINC01018 NCF2
EAF2 NPEPPS ENSG00000250599 PGM3 ENSG00000253917 ENSG00000279588 RNU6-107P SLC9B2 LOC105375972 DPP10-AS3 LINC02560 SCMH1 SLC22A11 KIAA0232 POU1F1 ENSG00000237945 ZNF475 RHBDL3 ZNF317P1 RNU6ATAC15P ENSG00000229289 LOC124900427 LOC112267969 AC013394.1 RPL37P21
LIPK C15orf40 RAD51B RNU6-992P TMEM200A UBA5 OSBPL8 ZSCAN5C AC139718.2 ENSG00000251012 LOC730098 RNU1-115P ST7L AK3P7 ENSG00000268922 RBBP7 RPL39P28 SIAH3 ENSG00000227195 ENSG00000227538 ENSG00000213149 PIGS ENSG00000213210 WIPF2 ENSG00000273908
AGBL2 RALGAPB SERBP1 AL592114.3 SOX2-OT KRT4 ENSG00000274127 LINC00648 ENSG00000279717 HARS1 LOC338694 ENSG00000249520 FCRL2 LINC00343 GRM8 FSTL1 PTRHD1 PTPRO RNA5SP182 RNU6-801P MEG3 ABI3BP SMCO1 PTPRQ RPS7
CRABP1 DNAJB14 BBX P2RX3 VBP1 NUP37 ENSG00000264138 VCF1 EPS8L3 SRD5A3 SNX24 NFATC4 KIN ENSG00000279302 ENSG00000265946 COMT SNRPB2P1 ENSG00000279962 AL442638.1 GAB2 CNPY1 SLC7A5 OR5AK4P ENSG00000231942 ENSG00000227953
OR13C6P STX18 IL23A HEY1 AC126323.6 DLEU2 AC108066.1 SH2D3A ENSG00000271027 AC073283.1 OR5P3 LOC100420321 SNORD96A DNA2 AOAH AC092159.3 STARD6 UQCRH ZNF423 ENSG00000245694 MIS18BP1 SNRNP48 COXFA4L3 HIP1 SARS2
THOC1 ENAH AC016526.2 OR2AF1P WHR1 MTHFR ENSG00000225580 PRSS54 RPS13P7 LCA5L RNA5SP487 AC074237.1 P2RY13 UTRN MT-TL1 CDC42BPA RNY1P5 RNU6-1285P CROT DOP1A AC009656.1 TP53I11 STIP1 ENSG00000218018 MT-TM
ENSG00000279016 BIN1 CA8 AC138123.1 ENSG00000250752 RPL5P11 AC022079.2 RNU7-172P FGF14 ENSG00000242307 EEF1AKMT2 VANGL1 ENSG00000214189 LINC01432 RN7SL621P ENSG00000250398 ENSG00000213400 RNU6-121P AC026786.2 AKAP7 MTCO2P2 ETV1 LINC02464 RELN ELL2
SERPINF1 PEX1 PRIM2 FRG1-DT NDUFAF5 DHX34 GUCD1 EBP C12orf42-AS1 AL023581.2 RAD51AP1 AC025773.1 TTC28-AS1 AC010451.2 CDK13 GTF2H1 LOC124900185 PCGF6 ENSG00000248202 LOC105377259 OPA1 ENSG00000279083 SRBD1 TMEM168 PSME2P6
ENSG00000250566 NKG7 TCERG1 ENSG00000253377 NCOA2 CCM2 BMP10 TRIP12 SOX5 UBXN11 ENSG00000215158 SNORD113-2 PDGFRA RPL6 ZEB2 LOC124903423 MXRA7 AC005330.1 UNC5D ENSG00000269383 GARS1 LOC124903780 UBXN10-AS1 PRAMEF15 CLEC3B
ADGRE1 DHFR RPS4XP16 UGT1A11P AC021351.1 ADGRV1 IL16 LOC124903101 USP47 UVRAG ENSG00000261232 AC109462.3 AC092435.1 KIF25 CYP4Z2P MIR1245B HNRNPR BCAR3 ENSG00000228700 AC026367.3 CEP83 CPNE4 SYNRG AL031584.3 MIR548AJ2
Z98747.1 AC118555.1 UNCX TMTC1 NVL AP002768.1 SEMA6B MRPS9 RPL6P26 ENSG00000234265 TMEM260 MEIS1 RNA5SP394 ENSG00000255370 HDAC2 ENSG00000226803 AP000472.1 DTX3L C2orf42 MUSK MIR17HG LINC02217 AGBL1 CCK NR2C2AP
ORC3 EXD2 ENSG00000232204 RPS6KA3 GOLGB1 THSD7A PDK3 LINC01623 SLC7A3 ENSG00000270798 SLC37A3 RNU6-956P ZDHHC3 SSH2 ENSG00000270983 MIR615 LOC101927164 COL9A3 AKR1D1 RN7SL524P MYEF2 OR4D1 ADAMTS6 GIT2 PRAMEF1
DUSP28 CSMD2-AS1 LINC02360 ENSG00000231564 USP40 AC105914.2 AC110800.1 TMC7 LOC100421094 NRXN3 GSTA6P WDR89 SULT1D1P2 CYP3A51P CDAN1 NAPG LOC646506 RPL21P106 PDGFC IL20RB ANKS3 SMAD9 L3HYPDH C2CD5 ENSG00000254562
RRP12 ENSG00000259646 DOCK10 GORAB CECR2 CCT6B ENSG00000270917 MIR5688 H4C12 ENSG00000270475 IQCB1 KDM5B DNAJC6 HACE1 SMG6 ENSG00000250715 UBP1 AC025437.2 CRIPTO3 H3P46 CCNJ ENSG00000241418 RNA5SP461 DNAAF5 ENSG00000277973
ENSG00000225693 EIF1 PNLIPRP3 MORF4L2 RNU1-82P ENSG00000229922 RNU6-1117P LOC124903421 ENSG00000270987 NUP98 RN7SL766P LINC02387 GEM RTP3 RUBCN NFYA TEX55 AACS TRAJ38 AC064871.2 ATP6V0A2 ENSG00000279503 RELL1 ENSG00000237685 ENSG00000218180
CDO1 AOAH-IT1 RANBP3 OR6S1 TNNT2 RBM18 DNAH7 IQSEC3 CST8 AKIRIN2 ST3GAL6 RAI14 RNA5SP279 RANGRF NKTR CDH1 CLASP1 ETS1 DNAJC9-AS1 H2BC9 OSTN ENSG00000280554 ENSG00000249776 H2BC20P DDX60
ENSG00000283101 TESK2 GOT2P5 USP34 TCEANC2 PPIAP10 FOSL2 FAM149B1 ENSG00000215102 RNU6-1047P MIR103B2 TCF7L2 ENSG00000272888 SPAG9 ENSG00000199420 NPAT P3H2-AS1 TXN LOC100420096 OR10K2 TRIML1 MAPKAPK5 SLC20A2 ENSG00000227513 AL390760.1
XIRP2 LINC-ROR ENSG00000215909 ZNF638 SNCA AL445423.1 MIR6088 MIR7160 SCAND1 ENSG00000213604 CLTC PPP2R3A ENSG00000235386 LOC100131348 RXFP1 ZCCHC14 ENSG00000231739 TSR1 VPS41 FRS2 SMAD7 HMGN4 AC019193.2 GDA OTUD4
FETUB USP6NL ENSG00000230198 ENSG00000276109 ATXN1L ENSG00000132832 TRBV19 AHCYP7 ENSG00000226098 PDK1 TNIP3 ENSG00000226466 ENSG00000224778 ARHGAP12 ENSG00000257433 ENSG00000229766 HMGB1P35 PTCH1 CNDP1 ENSG00000230863 ENSG00000249735 APOF SNRPE ANKRD36BP2 QKI
KLKP1 CARS2 NOP35P1 ERG RNU6-89P GON4L ENSG00000282527 DYNC2LI1 ARHGAP15 ENSG00000223403 AC026358.1 HIPK1 NIPBL FOLR1 DRAM2 CCDC149 ENSG00000229520 SEPHS1 LOC124900180 STIM2 ENSG00000275589 NOSIP REEP1 ENSG00000249017 HDAC6
HECW2 MT-ND1 TNNI3K SRSF8 SGMS1 LINC01056 ZMIZ2 FAM3D DGKD AC007639.1 RNU6-39P MRNIP RNU4ATAC9P RNU2-40P SORL1 LTBP1 ENSG00000271477 AP003692.1 SNIP1 PDE5A FRMD6 TH RSPH3 MTCYBP32 RPS3P5
CERS5 HECTD4 AASDH ENSG00000152926 AC087242.1 SNX25 OR10AG1 LOC105375523 LPIN1 SMIM45 ENSG00000261457 ENSG00000246095 DLGAP3 TRIM2 PDZK1 HNRNPKP4 AC046143.2 CIRSR ENSG00000248475 GALNT1 ENSG00000225078 FAM81B ELOA SNTG1 AQP4
AC125494.1 DZIP1 AC100827.3 ENSG00000268222 AC068286.1 RNU6-328P SELL LOC124900193 TEKT3 ENSG00000276418 GZMH CORO1CP1 PPP1R12A MTND1P27 ENSG00000228643 AL031963.1 NOL9 ENSG00000228252 KHDC4 ENSG00000249973 ENSG00000224834 PTPRM ENSG00000254517 HLA-F-AS1 MAP7D3
LUZP2 MIR557 AC004917.1 LOC101927375 GPAT4 HIF3A AC092125.1 RNU6-329P RAD52 CCDC192 ENSG00000228681 AC022367.1 TTC3 EFCAB9 OSBP2 H2AZ1 CCS ELF1 SH2B1 OR4C11 KRTAP1-5 CD226 MYH9-DT ENSG00000186076 ENSG00000261645
RPS27AP14 RPL17P13 USP3 MTND4P24 AC134312.3 JAGN1 AC115102.1 ENSG00000249666 ENSG00000253439 SRSF11 LINC00237 SCN2A FAM47E SLC10A1 AC027514.1 CSN1S1 LINC02339 SP3 PPFIA2-AS1 ENSG00000280319 AC011700.1 STX2 ENSG00000267303 LOC105374524 ENSG00000178631
PGBD3P1 ZHX1 AC006116.6 BEND7 HPR VPS4A SEMA4B EFCAB12 RNU6-398P ACP6 RPL18AP14 LOC107986837 ZNF280B LOC124906209 REV3L FBLL1 CD163L1 ENSG00000224555 ENSG00000279231 RNU6ATAC39P LOC100421257 CPEB4 AKTIP OR7E47P CORIN
AC012668.1 IKZF4 AC105924.1 HNRNPA3P15 AC016405.1 TTLL7 SDCCAG8 ENSG00000248639 AC009950.1 CLNS1A RPL23AP51 KIAA0753 LINC01234 PSMC1 MIR505 LNX1 PIANP PTAFR GPBP1 ACSS2 OPRM1 RN7SL815P AADAT DPH2 DACT1
GAS5 RNU6-918P RPL23AP74 ENSG00000281641 MIR7845 ITGB6 STXBP3 MTFR1L C10orf95-AS1 ZC3H8 OR6C5P GPX3 LETMD1 ENSG00000226412 RPL34P10 TRIM33 ZNF473CR AL591504.1 ERI2 AC016957.2 POLN PREPL ALKAL2 ENSG00000246115 KRT73-AS1
ENSG00000267699 5S_rRNA RAB5A DBH-AS1 MIR548BB TAMM41 EREG LOC100533629 ENSG00000231404 DHX36 SNORD18B ZNF436 ENSG00000276650 ENSG00000234384 EEF1A1P21 ELOVL7 FOSL2-AS1 TNC AC026765.2 OR2T6 PDZD2 NBEAL1 UBAP2L ENSG00000228667 RNU6-838P
YIPF7 RPL21P84 TMEM138 ATP6V0A1 LINC02436 AL355816.2 AC091730.1 WAC CTSG ENSG00000213131 ZNF207 RPL10P12 TPRXL ENSG00000238151 IGF1 SESN3 AP003181.1 PAK1 ENSG00000276185 ATP9A LOC100506937 ZNF232-AS1 SEC61A2 WNT5A CLDN8
DYM ANK3 MTND4P35 PGAM4 AP3S2 CCDC157 FAM32A RNU6-855P ENSG00000206120 H3C7 ENSG00000228407 KRTAP20-2 FBXL5 FIP1L1 SRCAP-AS1 BTF3 MTCO3P45 ALCAM DIABLO DPP10 BPGM ENSG00000253832 AC010163.1 LOC124900263 CERT1
GSN PPP2R5D PROM1 CNIH1 LEFTY3P RNF24 GDPGP1 ADK ARL5B LINC02180 TMEM62 ELAC1 TTC12 RNU6-847P ENSG00000232046 TRIM51 ABRACL ENSG00000278959 B4GALNT2P1 SNORA48 LOC105372725 DCP2 MIR4446 WDR11-DT ENSG00000237389
LOC101928894 ENSG00000233216 CD47 QTMAN KHSRP LINC01116 AC139720.2 SCGN SUSD2 ENSG00000269998 AP000474.1 AC026355.3 DDX24 KPNA1 AL033384.1 AC008883.1 OR10D3 ENSG00000237139 MAD2L1BP CLCA4-AS1 ENSG00000279421 ARRDC3 ZFP69 DDR1 ENSG00000254297
ENSG00000227515 PRTG RPPH1-3P DBNL SH3RF2 RPL7L1P21 OR4D6 GRK6 CD200R1 EFHC1 MTND4LP11 RGS21 TMEM59 AP000793.1 ENSG00000281656 CSDE1 RPS3P6 ZNF503-AS1 KLC4 PURA AC091614.1 DIS3L TMEM234 TOE1 ENSG00000224896
USP32 PVT1 RNU4-69P LINC03041 HLA-DMA PHF11 TLE3 ENSG00000257507 AC006042.4 RN7SL216P RBM22 SLC44A3-AS1 POLR1HASP ENSG00000226744 SERTAD4 ENSG00000241913 RPS2P7 AL034376.2 ENSG00000254313 SLC66A1LP KLHL21 ENSG00000235052 PLEKHH1 RPL7AP34 BDH1
LINC00391 OR52R1 ITSN2 ENSG00000279766 ENSG00000234537 PLEK2 GMPR ENSG00000217631 LATS2 ASH2L CASK LURAP1L-AS1 ENOPH1 RGS22 ENSG00000279142 CPEB1 AC009055.2 OR8G7P SLC26A2 DDX39B RFPL4AP4 AC013546.1 SNRPB2 TSC1 AC009163.7
LINC01410 PI4KA GPHB5 LOC124900471 ICA1 ENSG00000263013 LOC391768 DGAT2 AC104123.1 GJC1 PHKG1 ENSG00000259496 VENTXP2 SAPCD2P2 ENSG00000257303 PMS1 PARM1-AS1 PRR4 EVA1B EXOSC10 CHN2 PACRG PAQR3 PPFIA2 ENSG00000248160
MIR550B2 HERC1 MAPK10 LOC105372441 RN7SL41P ALDH3A2 BLM RN7SKP239 WDFY4 IGKV1-9 TIFA SCLT1 STXBP5 MBTPS2 ENSG00000228814 MR1 VAMP4 COL28A1 ENSG00000241200 AAGAB LINC01932 AMBRA1 AC245128.3 APBB1 CEP170
ANKRD26 GRIA2 MAEA RPL11 XPO7 H3P21 LRR1 AC135178.4 ENSG00000119812 RNA5SP155 AC015912.1 FBXO25 FAM110B TASOR2 NCOA7 FNTA LMO1 TBC1D10A NR2C2 PARP1P1 AL096803.4 AL512791.1 ENSG00000259815 LINC01353 ENSG00000235083
ENSG00000235717 MAGI2 ZNF880 ARL5C ARHGAP25 GTF2F1 ITPR1 PARD3B AC012358.3 ENSG00000228665 C10orf95 CCDC141 TAS2R41 ENSG00000186184 PAMR1 NRXN1 BCAS3 PAQR5 TNKS CLDN12 CCL24 RCAN2 MAT2A DNAH11 GCN1
BCLAF1 TPD52 ENSG00000225746 CIITA AL353997.2 GUCY1B2 GPHRB ENSG00000276189 LSM4 RPL7L1P22 RNU6-332P NR1H4 MT-ND4 TMC1 RNU6-236P FAM170A SLC6A2 GABRA2 PGAM1P3 ALG1 NR4A3 LOC124904151 MSH3 RPL21P130 ENSG00000204685
CEP70 PGK1 GBP3 HEPACAM2 LINC00487 LINC02507 RNU7-40P ENSG00000254800 AC092598.1 AC103876.1 TSC22D2 LINC02789 ENSG00000225350 NBAS ATP6V1E2 MOCOS RNA5SP204 SYNJ1 ENSG00000254309 AL355990.2 ENSG00000232713 ANO9 ENSG00000214283 GLUD1 TMEM259
NDFIP2 ENSG00000259652 FUZ RPL30 ODAM SLC39A10 ENSG00000271558 EPRS1 ENSG00000231445 RAPGEF4 LRRC77P ENSG00000261711 RPS12P2 CD1E NAP1L1 MIR3678 ENSG00000279964 ENSG00000262651 RNU6-366P HMGCLL1 PROCA1 Z97989.1 ENSG00000146147 ENSG00000249357 AMPD3
RN7SL383P CRYBG1-AS1 BHLHE22 ENSG00000272579 ZNF598 ENSG00000228027 AREL1 LRIT2 ENSG00000229834 LOC101930420 RAB33B MARCHF6 VPS13A LINC01276 HAS1 KHDRBS3 CNOT10-AS1 AC064874.1 BNIP1 TPM3 SP100 RPS16P3 RNA5SP475 SRGAP3 AC073023.1
RBFADN ARHGAP26 AC091946.1 CREB5 MTCO3P17 MIR30A AC087439.2 SEPTIN2 PCNX1 TFB1M MIR3123 LINC01758 NCOA3 TUBAP2 EPN2 SNRNP27 KLK2 LOC101928622 CLSTN3 ULK2 RNU6-953P ASB16-AS1 ENSG00000230124 AGAP1-IT1 ELMO1
TRIO DLX2 AL137141.1 POLR1A ENSG00000262001 PSMD7 DCDC1 ENSG00000223897 AL159972.1 ENSG00000257503 AC015722.1 MYH9 GDPD4 CSRP1 EYS ENSG00000226554 CTNND1 ENSG00000267318 LOC124902595 SRRM4 ZC3H11D RFPL4AL1 NUP205 TMIGD3 FBXW11
ENSG00000237922 MCOLN3 LINC01090 ENSG00000237565 PCLO JMY H3P19 RUFY2 SORD2P GRAMD4P8 RNA5SP326 DCUN1D4 TRIM23 ZNF780B NPLOC4 ENSG00000228082 ENSG00000272002 ENSG00000240704 SOD2P1 VAMP1 ZNF263 PRCPP1 AC004160.1 EVI5 MIR1268A
ROCK1P1 ZNF627 BABAM1 ENSG00000224078 KLHL20 SMPD4 LCP2 OR9Q1 RN7SL250P DDX60L SENP6 ENSG00000213036 RNF167 CCDC68 LINC00698 ENSG00000235050 SAP18 CC2D2B SLC18B1 NPAS3 DNAJA3 ENSG00000258582 RPL10P17 ENSG00000251685 GRAMD4P1
GRHL2 ENSG00000230204 IARS2 U6 RGS13 DYRK4 CGRRF1 EFCAB10 AC092813.1 RN7SL854P PELP1 LOC283038 ENSG00000231802 TMEM183AP5 SNORD114-15 RNF4 ZNF680 NHERF4 LOC105375166 ENSG00000259074 ENSG00000250677 EML4-AS1 ENSG00000243864 AC073071.1 MIR744
CEP63 AC034234.1 RPSAP24 HPS5 ENSG00000236957 FSTL5 LINC01964 BNC2-AS1 SKIC8 STOX2 MIR5708 HIVEP3 RECQL5 SLC45A3 SIPA1L3 ENSG00000233381 RGS2 UTP20 PSD4 TMEM232 PRDX1 ATP6V1D GPR162 LOC124900224 AP005131.4
ENSG00000234928 ENSG00000225678 GPM6A RPL23AP11 IRX6 AC090791.1 LOC100419458 ENSG00000255489 LINC02123 MAP3K4 SLC39A8 JMJD4P1 RABGAP1 H2BC11 ENSG00000236731 OPTN PFDN4P1 AP1G2-AS1 P4HA2-AS1 RAF1 B9D2 SNORD96B SNORA1B LINC01492 BRIP1

Factor: DUX4 (double homeobox 4)
